Gene set: NCIH2126
Species: Homo sapiens
Database: Harmonizome dataset CCLE Cell Line Gene Mutation Profiles
Set type: cell line
Association: gene-cell line associations by mutation of gene in cell line
Measurement: gene mutation by hybrid capture sequencing

Genes (141):
CEP43, MAP3K21, LATS2, PTCH1, TNRC6B, MAP3K14, PRKD2, ILK, CXCL12, MAPK15, MAGEB16, SMARCA4, ADGRG4, NCOA3, SULF1, PCDH15, GUCY2C, TRPM6, CNTN6, DST, NOS2, NFIA, ADAMTSL3, SPEG, TEC,
CLK1, HERC2, CLTCL1, TRPS1, MAML3, AURKC, ADAM17, NCAM1, DYRK1A, CNTN1, HDAC8, KLK7, PGR, ITGB1, WNK1, UNC13C, MCM3AP, PICALM, IKZF1, COL14A1, FRK, PMS1, ATR, PER1, TAF1L,
GNAS, COL3A1, FBN2, KDM6A, PAX5, NEK3, DGKB, ACACA, MYO18B, NPR1, AAK1, AKAP12, SGK3, MAPK14, ZNF521, EPHB6, ATRX, FASLG, SMO, MED13L, BRCC3, RARA, PLK2, EPHA5, ADAMTS20,
GRB2, ADAM28, RIPK3, RECQL4, SMC2, RASA3, LRP1B, HDAC2, CAMKV, NR1H2, CDK11B, PCM1, ITIH6, NLRP3, MARK1, PAX3, AKAP9, HOXD10, MAF, TTN, PIK3C2G, NPM1, AFF3, MAP3K1, TP63,
HOXD11, KDR, GRIA3, FLI1, LAMA1, ROBO2, TMEM123, CSMD3, TPR, CIT, ZFYVE9, CACNB2, PDGFRA, LRP1, NTRK3, ALPK2, PIP4K2C, TGS1, TRIM37, PRKDC, NEK4, FN1, MYB, ITPR2, EPHA3,
VEGFC, LPP, MEF2A, ROBO1, FER, LRRC7, ADHFE1, LMTK2, MN1, CDK17, GUCY1A2, NCAPD3, LNX2, PDZRN4, FGFR2, MAPKAPK3
